# LDN-91946

Organism: Homo sapiens
Source: Probes & Drugs

Targets (5):
- UCHL1 (ubiquitin C-terminal hydrolase L1): inhibitor; biochemical pActivity 5.64
- CASP3 (caspase 3): biochemical pActivity 4.0
- TGM2 (transglutaminase 2): biochemical pActivity 4.0
- USP5 (ubiquitin specific peptidase 5): biochemical pActivity 4.0
- UCHL3 (ubiquitin C-terminal hydrolase L3): biochemical pActivity 4.0
